PEX14
Homo sapiens, Harmonizome dataset Pathway Commons Protein-Protein Interactions

peroxisomal biogenesis factor 14. This gene encodes an essential component of the peroxisomal import machinery. The protein is integrated into peroxisome membranes with its C-terminus exposed to the cytosol, and interacts with the cytosolic receptor for proteins containing a PTS1 peroxisomal targeting signal. The protein also functions as a transcriptional corepressor and interacts with a histone deacetylase. A mutation in this gene results in one form of Zellweger syndrome. [provided by RefSeq, Jul 2008] (NCBI Entrez Gene Database, 5195)

Link: http://www.ncbi.nlm.nih.gov/gene/5195
Set type: interacting protein
Association: protein-protein associations from low-throughput or high-throughput protein-protein interaction data
Measurement: association by data aggregation

Genes (79):
ABCD3, ACAD11, ACOT8, ACOX1, AGPS, ARHGEF2, ATAD1, CAT, CCT2, CCT3, CCT4, CCT5, CCT6A, CCT7, CCT8, CNOT1, CNP, CRAT, DCTN1, DECR2, DHRS4, DNM1L, DNM2, DYNC1H1, DYNC1I2,
DYNC2H1, ECH1, ECI2, EHHADH, FAR1, GNPAT, GSTK1, HACL1, HDAC1, HSD17B4, HSDL2, IMPDH2, IQGAP1, IQGAP2, KIF11, LONP2, LRPPRC, MAP2K2, MED8, NFE2, PECR, PEX1, PEX10, PEX12, PEX13,
PEX16, PEX19, PEX2, PEX3, PEX5, PEX7, PTGR3, SCP2, SLC27A2, SMARCC2, TCP1, TCP11L1, TRAP1, TTC1, TUBA1A, TUBA1B, TUBA4A, TUBB, TUBB2A, TUBB2B, TUBB3, TUBB4A, TUBB4B, TUBB6, TUBB8,
TUBG2, TYSND1, UBC, ZHX1
